microRNA set: POLR2L
Species: Homo sapiens
Database: miEAA, miRTarBase mature

microRNAs (6):
hsa-miR-331-3p hsa-miR-124-3p hsa-miR-92a-3p hsa-miR-744-5p hsa-miR-423-3p hsa-let-7b-5p
